Organism: Homo sapiens
Source: Harmonizome dataset GO Biological Process Annotations 2025
Set type: biological process
Association: gene-biological process associations from curated gene annotations
Measurement: association by literature curation

Genes (17):
RGCC WNT4 PRDX5 SERPINF2 LARP6 BMP4 TGFB3 F2R VIM RUNX1 HDAC2 AMELX TTF2 TGFB1 SUCO CREB3L1 SCX

Gene list: positive regulation of collagen biosynthetic process
Any process that activates or increases the frequency, rate or extent of the chemical reactions and pathways resulting in the formation of collagen, any of a group of fibrous proteins of very high tensile strength that form the main component of connective tissue in animals. (Gene Ontology, GO_0032967)
Link: http://amigo.geneontology.org/amigo/term/GO:0032967
